# OccipitalLobe

Organism: Homo sapiens
Source: Enrichr library Human Gene Atlas
Set type: genes expressed above or below average in a tissue or tissue sample
Resource: http://biogps.org/downloads/

Genes (35):
RGS4 DMRTC2 LANCL1 GUCY1B1 PAFAH1B1 TCAF1 VSNL1 NDFIP2 PRKACB LRRC56 SYT1 RADIL DPP10 GRIA2 ZBTB9 GABRA1 TRIM2 EDIL3 C1orf21 PRNP LANCL3 SSX2IP ENPP2 DLG1 ATRNL1
SEC61A2 PTPRD SYNJ1 GARIN3 MBNL2 FGFR3 ARHGAP32 NRCAM SYN2 FGF12
